# Regulation of Intrinsic Apoptotic Signaling Pathway in Response to DNA Damage (GO:1902229)

Organism: Homo sapiens
Source: Enrichr library GO Biological Process 2026
Set type: genes annotated to a Gene Ontology biological process
Resource: http://www.geneontology.org/

Genes (16):
- CDKN2D (cyclin dependent kinase inhibitor 2D)
- DDIAS (DNA damage induced apoptosis suppressor)
- TRIM32 (tripartite motif containing 32)
- BCL2L1 (BCL2 like 1)
- CXCL12 (C-X-C motif chemokine ligand 12)
- SNAI1 (snail family transcriptional repressor 1)
- RPS3 (ribosomal protein S3)
- ACKR3 (atypical chemokine receptor 3)
- FBH1 (F-box DNA helicase 1)
- NACC2 (NACC family member 2)
- TMEM161A (transmembrane protein 161A)
- CLU (clusterin)
- TPT1 (tumor protein, translationally-controlled 1)
- SNAI2 (snail family transcriptional repressor 2)
- CCAR2 (cell cycle and apoptosis regulator 2)
- SFRP2 (secreted frizzled related protein 2)
